# CDX2 (caudal type homeobox 2) (part 3 of 3)

Organism: Homo sapiens
Source: UniBind robust binding sites
Method: ChIP-seq peaks with a well-placed motif match, within 1000 bases of a transcription start site; from most of the collection's experiments

Genes with a site, most supported first, continued:
SLMAP, PXK, AC135507.1, RPL27P9, FAM3D, CFAP20DC-AS1, PTPRG, CADPS, RN7SL863P, RNA5SP134, SNTN, ENSG00000241101, MAGI1, SLC25A26, TCEAL8P1, KBTBD8, AC020655.1, TAFA1, EOGT, ENSG00000244513, AC104445.1, SAMMSON, FOXP1, AC112219.1, SHQ1,
GXYLT2, RNU7-19P, RNU7-119P, RNU6-217P, RPS12P6, MIR3923, ENSG00000243877, GBE1, AC129807.1, LINC00971, ENSG00000239519, LOC102723364, VGLL3, LINC00506, CHMP2B, MIR4795, POU1F1, ENSG00000288780, ABCF2P1, MTCO2P6, NSUN3, DHFR2, RPS18P6, RCC2P5, OR5H14,
AC117460.1, ENSG00000232535, ENSG00000285635, RNU6-26P, ENSG00000241305, TBC1D23, AC129803.1, IMPG2, ENSG00000232830, ENSG00000282978, ZBTB11, ZBTB11-AS1, RPL24, ENSG00000244119, CEP97, NXPE3, AC020651.2, CBLB, ENSG00000288848, MTND3P6, MTCO3P35, MTATP6P22, GUCA1C, ENSG00000244561, AC117430.1,
NECTIN2P1, ENSG00000240766, PHLDB2, MIR567, NAA50, ENSG00000239280, QTRT2, CCDC191, ZBTB20-AS5, ZBTB20-AS3, AC026341.1, LOC124909412, RN7SL582P, ENSG00000278072, ENSG00000243014, B4GALT4-AS1, COX17, NR1I2, GSK3B, GSK3B-DT, MTCO1P29, MTCO2P29, AC079841.2, POLQ, ENSG00000242531,
ENSG00000244286, ZNF148, ENSG00000289324, SEC61A1, POU5F1P6, AC108673.2, CNBP, LOC105374101, COPG1, H1-10, ENSG00000206417, LOC100420298, ENSG00000289118, MIR5704, ACP3, G2E3P1, UBA5, ACAD11, CDV3, AMOTL2, RNU6-1174P, NCK1, ESYT3, FAIM, AC110716.1,
PXYLP1, RASA2-IT1, RNF7, ENSG00000285558, ENSG00000279147, EIF2AK1P1, HLMR1, AC018450.2, AC131210.1, SLC9A9-AS1, RNA5SP144, ENSG00000241358, PLSCR2, PLSCR1, AC092979.1, CP, TM4SF1, TM4SF1-AS1, AC108751.4, PFN2, ENSG00000242791, ENSG00000241143, ENSG00000278234, LINC01214, P2RY12,
IGSF10, ENSG00000250271, ENSG00000290514, AADAC, ENSG00000290079, LINC03109, LINC02877, AC068985.1, LOC124900552, LOC124906350, AC073359.2, MME, SLC33A1, ENSG00000284952, LOC105374174, AC091607.2, KCNAB1-AS2, KCNAB1-AS1, AC084036.1, SSR3, LINC00886, ENSG00000230457, ENSG00000240875, ENSG00000241879, ENSG00000239706,
LINC02029, LINC00880, VEPH1, MLF1, MLF1-DT, IQCJ, IQCJ-SCHIP1, SCHIP1, IFT80, SCARNA7, AC112770.1, LINC01192, SLITRK3, MTND4LP10, MTND3P7, ENSG00000242178, ENSG00000244321, ENSG00000240458, ENSG00000239227, ZBBX, LINC01327, SERPINI2, ENSG00000206120, ENSG00000241383, MECOM,
AC007849.1, SEC62, FHL1P1, ENSG00000240373, RPL22L1, TNIK, LOC102724479, PLD1, FNDC3B, ENSG00000279862, ECT2, LOC124900555, NLGN1, RN7SKP234, NAALADL2, NAALADL2-AS3, RNU6-1233P, ENSG00000225552, TMEM38BP1, AC007953.1, KCNMB2, ZNF639, AC092939.1, FXR1, AC068308.1,
SOX2-OT, ENSG00000244199, RPL7L1P8, PLA2G10P1, DCUN1D1, EIF2B5, ENSG00000272721, VPS8, MAP3K13, IGF2BP2-AS1, IGF2BP2, ENSG00000226652, EIF4A2, AC112907.3, ENSG00000233565, AC092941.1, AC092941.2, FLJ42393, RNU6-1109P, ENSG00000223117, OSTN-AS1, ATP13A5, ENSG00000229155, LINC02028, LOC102724877,
AC090505.2, LOC124909475, RNU6ATAC24P, MIR570, SDHAP2, TFRC, WDR53, ENSG00000232065, DLG1, DLG1-AS1, AC055764.2, PIGG, ZNF721, AC147067.1, NSD2, AL121750.1, STX18, STX18-AS1, JAKMIP1-DT, MRFAP1L2, LINC02482, ACOX3, TRMT44, CLNK, LOC107986178,
RNU6-578P, AC006296.2, MTND2P31, SNORA63, LINC00504, C1QTNF7, ENSG00000279379, KCNIP4, RPL31P25, GBA3, PPARGC1A, PI4K2B, SEPSECS, ENSG00000281501, RBPJ, LOC124900179, ENSG00000250038, ENSG00000250190, AC097716.1, MTCYBP43, LINC02353, LOC101928622, ARAP2-AS1, PGCKA1, TLR6,
AC079921.2, LIAS, RPL9, AC108471.3, RNU7-74P, RPL37P14, ENSG00000287182, ENSG00000289761, LIMCH1, AC105389.1, TMEM33, ENSG00000249771, LOC124900697, AC096734.1, AC096586.2, ENSG00000248987, AC104072.1, GABRA2, FRYL, CWH43, DUTP7, RNU6-310P, LNX1, LNX1-AS2, AC098868.1,
LINC02260, RN7SKP30, EXOC1, AC110611.1, CHAER1, REST, AC104790.1, AC019133.1, LINC02429, LOC105377672, LINC02271, LINC02232, LOC105377259, LOC101927237, UBA6, UBA6-DT, LOC100419046, RNU6-95P, FTLP10, ENSG00000250642, ENSG00000250376, UGT2B10, ENSG00000251424, LOC100289568, ENSG00000251427,
UGT2B11, UGT2B28, LOC100422022, ENSG00000249956, ENSG00000249686, UGT2A3P7, UGT2A2, SULT1B1, ENSG00000251489, STATH, HTN3, CSN1S2AP, ODAM, FDCSP, SMR3B, MUC7, AMBN, ENAM-AS1, GRSF1, GC, ENSG00000270665, LINC02499, RASSF6, PPBP, ENSG00000288796,
EREG, RCHY1, THAP6, G3BP2, USO1, RNU2-16P, CXCL10, CXCL11, RPL36P8, RNU6-1000P, CCDC158, SHROOM3, SOWAHB, SEPTIN11, ENSG00000289586, CCNI, ENSG00000289496, ENSG00000221711, ENSG00000248128, NAA11, PRKG2-AS1, AC124016.2, HELQ, MRPS18C, RNU6-774P,
ENSG00000250546, MAPK10, NUDT9, DSPP, PPM1K, PPM1K-DT, HERC6, RN7SKP244, HERC3, ENSG00000248019, ENSG00000278151, GPRIN3, AC097478.2, AC097478.3, MMRN1, AC105445.1, MTND1P19, SMARCAD1-DT, HPGDS, PDLIM5, BMPR1B, ENSG00000248510, AC108515.1, EIF4E, ADH5,
LOC100507053, ADH6, C4orf17, C4orf54, DYNLL1P6, LINC01217, MIR8066, MIR1255A, MTND5P5, ENSG00000248161, NFKB1, AF213884.3, RPL21P49, UBE2D3, ENSG00000246560, TACR3-AS1, AC105460.1, AC004052.1, AC004053.1, ENSG00000249264, ARHGEF38-IT1, ENSG00000248778, AIMP1, RNU6-733P, SEC24B-AS1,
RRH, PITX2, MIR297, LOC105377366, LINC02945, AP1AR, ENSG00000260526, LARP7, MIR302C, MIR302D, MIR367, MIR302A, MIR302CHG, MIR302B, ANK2, MIR1243, ENSG00000196656, TTC39CP1, ENSG00000249259, ACTN4P1, AC093765.4, SEC24D, SYNPO2, ENSG00000249002, RNU4-33P,
ENSG00000249244, KIAA1191P1, QRFPR, ANXA5, ENSG00000251526, MIR2054, MFSD8, ABHD18, LOC101927259, ENSG00000281369, ENSG00000280059, AC093831.1, RN7SL205P, SNHG27, AC079380.1, EEF1A1P35, LINC00613, ENSG00000249311, AC131956.1, SLC7A11, ENSG00000248795, LOC124900188, RNF150, LINC02432, LINC02276,
INPP4B, GAB1, ENSG00000248924, GUSBP5, ENSG00000285783, HHIP-AS1, OTUD4, ENSG00000248745, ENSG00000151611, AC097372.1, MIR7849, AC092435.3, MIR4799, NR3C2, RNA5SP166, ENSG00000250357, AC108168.1, LRBA-AS1, FBXW7-AS1, AC023424.3, MIR3140, ENSG00000250980, TLR2, MTCYBP17, MTND6P17,
MTND4P8, MTATP6P9, MTCO3P9, MTND2P33, MTND1P22, GRIA2, RPL6P11, ENSG00000287226, ENSG00000279139, C4orf46, MIR3688-2, MIR3688-1, RPL35AP12, MARCHF1, ENSG00000177803, RNU6-284P, GK3, MIR578, PALLD, AC079768.2, LINC01612, GALNTL6, ENSG00000248637, RN7SL253P, GALNT7,
GALNT7-DT, AC097534.1, ENSG00000289179, FBXO8, CEP44, HPGD, ENSG00000251584, ENSG00000250200, GPM6A-AS1, ENSG00000249084, RNA5SP173, ENSG00000250839, AC084741.1, AC108142.1, AC019193.2, LINC02363, CENPU, MIR3945HG, MIR3945, MIR4455, LRP2BP, SORBS2, ENSG00000250971, LOC105377603, ZFP42,
ENSG00000275826, RNU7-192P, AC010634.1, ICE1, ICE1-DT, RNA5SP176, ENSG00000250761, AC027335.1, AC026787.1, LINC02112, AC034229.4, MARCHF6, CTNND2, LOC100420683, ENSG00000251112, ENSG00000248457, DNAH5, RNA5SP178, LINC02150, MYO10, LINC02223, ENSG00000248766, LINC02241, ENSG00000249490, ENSG00000248286,
ENSG00000213430, ENSG00000286961, CDH12, AC010445.1, TRPC6P9, ENSG00000250099, ENSG00000245662, ENSG00000279671, AC022140.1, ENSG00000279531, ENSG00000230571, AC109472.1, AC099517.1, AC022447.5, TPT1P5, SUB1, ENSG00000288579, TARS1, ENSG00000249572, ENSG00000250767, AC025754.1, RAI14, CAPSL, CAPSL-DT, UGT3A1,
MIR580, NADK2-AS1, RANBP3L, AC008957.2, RN7SL37P, LOC124901186, C9, KRT18P56, C7, OXCT1, GHR, PRELID3BP5, ENSG00000188850, MRPS30, MRPS30-DT, ENSG00000250017, ENSG00000270830, RNU6-1296P, ISL1-DT, AC091860.2, ENSG00000286048, ARL15, ENSG00000288957, ENSG00000249069, HSPB3,
CDC20B, MIR449C, MIR5687, SLC38A9, IL31RA, IL6ST, IL6ST-DT, ANKRD55, AC034245.1, AC008391.1, ENSG00000237705, ENSG00000289152, ENSG00000250961, LINC02101, RN7SKP157, KIF2A, RNF180, CWC27, RPS2P23, CENPK, ENSG00000250313, MAST4, ENSG00000229666, PIK3R1, AC010273.3,
RAD17, MARVELD2, OCLN, PMCHL2, AC145141.2, ENSG00000285804, TNPO1, ATP5PFP4, ENSG00000288883, HMGCR, AC008897.2, ANKDD1B, AC008581.1, SNORA47, WDR41, AC108482.2, ENSG00000213755, TENT2, MSH3, DHFR, RPS23, ENSG00000205464, LOC105379051, VCAN-AS1, HAPLN1,
ZP3P1, AC114928.1, ENSG00000250359, AC016550.3, COX7C, ENSG00000284078, ENSG00000248708, RNA5SP187, AC091826.2, MEF2C-AS1, LINC01339, ADGRV1, AC123595.1, LUCAT1, ENSG00000249776, LDHBP3, ENSG00000248528, ARB2A, RNU6-308P, FABP5P5, MTCYBP40, ENSG00000248202, ENSG00000176183, MRPS35P2, MTCO2P24,
RGMB, RGMB-AS1, RNU6-402P, ENSG00000249515, MTND6P22, MTCYBP22, MTND4LP5, MTND4P35, MTCO1P22, MIR548P, PPIP5K2, MACIR, AC010406.1, LINC02115, LOC101930276, RNU6-334P, RNA5SP189, LINC01950, FER, SLC25A46, ENSG00000251627, CAMK4, STARD4, STARD4-AS1, AC010261.1,
TMEM183AP6, RNU4ATAC13P, PGGT1B, AC008494.3, TMED7, TMED7-TICAM2, AP3S1, RNU6-644P, ENSG00000232916, LOC124901051, RNU7-34P, DMXL1, ENSG00000249494, PRR16, AC114284.1, ENSG00000249600, SRFBP1, AC008669.1, RN7SL711P, ENSG00000213655, ENSG00000249400, LOC107986448, AC025465.3, AC025465.1, ENSG00000249112,
LINC02240, LOC105379158, ENSG00000248752, ENSG00000241888, GRAMD2B, CTXN3, ENSG00000250603, RAPGEF6, SKP1, MTND4LP30, MTND4P12, ENSG00000263963, SMAD5, ENSG00000275646, AC106791.2, ENSG00000250159, CDC23, CTNNA1, SIL1, STING1, UBE2D2, AC008438.2, RPL36P11, PCDHA9, PCDHA10,
PCDHB6, PCDHGA10, DIAPH1-AS1, ENSG00000280047, SPRY4, LINC01844, FGF1, ENSG00000279130, NR3C1, YIPF5, KCTD16, PRELID2, LARS1, TCERG1, ENSG00000250407, RNA5SP196, PPP2R2B-IT1, PPP2R2B, AC011373.1, FBXO38, ENSG00000247199, GRPEL2, ENSG00000285736, ENSG00000241907, RPS14,
ENSG00000253852, DCTN4, SMIM3, TNIP1, ENSG00000289970, SLC36A1, ENSG00000290991, RNA5SP199, AC025437.4, AC025437.5, AC136424.2, RNF145, AC008703.1, LINC01847, ENSG00000248626, ZBED8, MIR3142, HMMR, ENSG00000224012, LSM1P2, AC008662.1, LOC102546299, ENSG00000253236, ENSG00000253512, ENSG00000229119,
AC091820.2, AC008601.1, ENSG00000289264, AC011369.1, MIR585, C5orf58, RN7SL339P, LOC105377730, ENSG00000250256, ENSG00000289731, NOP16, HIGD2A, MXD3, HNRNPAB, ENSG00000289390, RUFY1, HNRNPH1, MIR340, BTNL8, BTNL3, LINC01962, TRIM41, AL392183.1, ENSG00000289842, GMDS-DT,
AL031768.2, MIR4645, SERPINB6, TGILR, ENSG00000285694, AL158817.1, TXNDC5, LOC105374910, SLC35B3, TFAP2A-AS2, TFAP2A, ENSG00000183674, ENSG00000229401, RNU1-64P, AL157373.2, PHACTR1, RN7SKP204, JARID2-AS1, ENSG00000214027, STMND1, KIF13A, ENSG00000283408, LNC-LBCS, E2F3, ENSG00000289981,
CDKAL1, AL031767.2, SOX4, PRL, NRSN1, KIAA0319, C6orf62, ENSG00000288851, SLC17A1, TRIM38, H1-1, H4C1, H3C2, H1-2, H4C3, H2AC6, H2BC4, ENSG00000291336, H2BC5, ENSG00000289117, ENSG00000291338, H4C4, H2BC8, H2AC8, H4C7,
ENSG00000290055, HMGN4, ABT1, H2BC11, H2AC11, H2BC12, MIR3143, H2AC12, ENSG00000220758, ZNF204P, H2BC14, H2AC14, H3C12, ZSCAN31, ENSG00000289467, ENSG00000290051, LINC00533, OR2W1, OR2P1P, OR2B3, OR2G1P, OR14J1, TRIM15, HCG20, ENSG00000228432,
HLA-B, AL671883.3, RNU6-283P, SNORD52, SNHG32, C2, EHMT2, RNU1-61P, HLA-DOB, VPS52, RPS18, GRM4, HMGA1, ENSG00000288879, ILRUN, SRPK1, MAPK14, RNF8, CCDC167, RNU1-54P, NFYA, OARD1, TOMM6, USP49, UBR2,
ATP6V0CP3, MRPL2, KLC4, GTPBP2, ENSG00000237530, MIR586, ADGRF1, RPL27AP7, GLYATL3, ENSG00000232702, LOC124900230, SREK1IP1P2, CILK1, GCLC, SACK1B, AL049555.1, BMP5, BAG2, ENSG00000226803, PRIM2, ENSG00000290597, PTP4A1, RPL9P18, PHF3, SCAT8,
AL357375.1, HNRNPDP2, EYS, AL646090.2, ADGRB3, LMBRD1, FAM135A, FAM135A-AS1, RNU7-48P, SMAP1, AL096709.1, LOC124901508, LOC100132834, ENSG00000279289, RIMS1, EEF1A1, COX7A2, MIR4463, RNU1-34P, SENP6, AL591030.1, MEI4, ENSG00000231533, AL359715.1, IBTK,
SNAP91, AL034347.1, RPL31P32, SYNCRIP, ENSG00000271793, RPL7P29, ENSG00000216324, SPACA1, ENSG00000234426, ENSG00000218730, MAP3K7, AL080284.1, ENSG00000213187, AL157378.1, ENSG00000279403, MANEA, UFL1, ENSG00000233797, AL590727.1, COQ3, PNISR, ENSG00000228506, ENSG00000220695, GRIK2, PRDM1,
U4, CD24, RPS24P12, PDSS2, RNU6-1144P, ENSG00000287044, SESN1, RNY3P11, WASF1, CDC40, LOC105377940, ENSG00000220506, CCN6, LINC02541, DSE, TSPYL1, ENSG00000285446, ENSG00000244158, TRAPPC3L, CALHM5, RSPH4A, ENSG00000287253, CEP85L, MCM9, RNA5SP215,
RNU1-18P, SERINC1, PKIB, ENSG00000279114, ENSG00000277408, LOC124901391, AL512283.1, RNF217, TPD52L1, HEY2-AS1, RN7SKP56, HINT3, RNA5SP216, YAP1P3, VIM2P, ENSG00000218187, AL034349.1, RNU6-861P, LAMA2, ENSG00000226149, EPB41L2, ARG1, LINC01013, MIR548AJ1, TAAR6,
AL513524.1, SNORA33, SNORD100, AL591115.1, ENSG00000234567, AL450270.1, TBPL1, LOC128092253, ALDH8A1, HBS1L, LOC124901405, BCLAF1, LOC124901409, RN7SKP299, RPL35AP3, AL135902.2, ENSG00000230533, LINC02539, ARFGEF3, PBOV1, CITED2, ENSG00000287820, MIR3668, ENSG00000288714, ENSG00000275138,
RN7SKP106, RPS3AP23, ENSG00000232618, AIG1, ENSG00000229017, AL023581.1, PARLP2, PLAGL1, UTRN, ENSG00000217195, ENSG00000220739, SHPRH, STXBP5, FABP12P1, LATS1, LOC645967, RAET1L, AL450344.2, VIP, LINC02840, FBXO5, AL080276.2, RGS17, MTCO2P31, MTATP6P31,
ENSG00000242246, MTCO3P31, MTND3P20, ENSG00000217085, CNKSR3, LOC101928868, TFB1M, MIR1202, LOC105378073, ENSG00000288910, SRP72P2, LOC124901447, SYTL3, AL627422.2, MAP3K4-AS1, Z97205.1, ENSG00000217878, RNU6-153P, ENSG00000235008, AL109924.4, ENSG00000279810, BX322234.2, ERMARD, DYNLT2, SUN1,
PSMG3, PSMG3-AS1, SNX8, CHST12, MIR4648, LOC107986760, SDK1-AS1, TNRC18, AC092171.4, LINC02983, FBXL18, ACTB, AC006483.2, CYTH3, RPA3, UMAD1, ENSG00000283549, GLCCI1, ICA1, PHF14, TMEM106B, C7orf78, AC006458.1, LOC105375166, ENSG00000286376,
CRPPA-AS1, SOSTDC1, BZW2, AC073333.1, AGR2, AGR3, LOC105375170, PRPS1L1, MIR1302-6, AC010082.1, ENSG00000223838, SP8, ENSG00000285592, HYCC1, ENSG00000232627, OSBPL3, ENSG00000234999, ENSG00000239622, SNX10-AS1, KIAA0087, ENSG00000280255, LINC03095, ENSG00000274396, ENSG00000274864, ENSG00000276771,
ENSG00000277694, HOXA10, HOXA10-HOXA9, HOXA11, ENSG00000276496, ENSG00000277966, ENSG00000278592, AC004080.2, ENSG00000286478, CREB5, CPVL, FKBP14, LINC01176, GGCT, ENSG00000244480, LOC105375224, ITPRID1, RN7SL505P, AC008080.3, SEPTIN7, SEPTIN7P3, GPR141, ENSG00000290149, ENSG00000237251, INHBA,
GLI3, STK17A, COA1, UBE2D4, NPC1L1, FASTKD4, ENSG00000290107, AC004870.2, SUN3, ENSG00000285536, DDX43P2, AC020743.3, AC005999.1, VSTM2A-OT1, ZNF713, LOC402279, LINC00174, MTND4P3, AUTS2, CALN1, TYW1B, POM121, AC211476.2, RNU6-863P, ENSG00000290729,
ENSG00000289059, FGL2, ENSG00000280958, MAGI2, RNU6-337P, RNU6-530P, RNU6-849P, GNAI1, AC003988.1, GNAT3, CD36, PCLO, SEMA3E, ENSG00000229251, ENSG00000233073, ELAPOR2, TMEM243, ABCB4, AC003991.1, SLC66A2P1, LOC105375387, ENSG00000105793, ENSG00000280440, NIPA2P1, AKAP9,
GATAD1, TMBIM7P, AC007566.1, AC000065.1, HEPACAM2, DYNC1I1, MIR591, RNU6-532P, RNU7-188P, RN7SL252P, DLX6, ENSG00000231764, ATP5MF, ATP5MF-PTCD1, ZNF789, CYP3A5, TAF6, CNPY4, RN7SKP54, VGF, PLOD3, ZNHIT1, RNU6-1136P, DNAJC2, PSMC2,
SLC26A5, CTB-30L5.1, LINC02577, HBP1, CBLL1, CBLL1-AS1, LAMB4, LOC100419644, ENSG00000226965, IMMP2L, MTND5P8, LOC128031837, ENSG00000288640, ENSG00000223646, ENSG00000279288, AC092590.1, TFEC, TES, MTND4P6, MTCYBP6, LOC100421782, AC002465.2, ENSG00000234001, ENSG00000224136, AC002529.1,
CPED1, RNA5SP241, ENSG00000213310, RN7SKP277, ENSG00000225795, ENSG00000227573, RNU6-296P, ENSG00000279419, ENSG00000224899, AC000372.1, LOC101928357, AC018635.2, RNU7-54P, AC018638.7, RN7SL81P, UBE2H, TMEM209, SSMEM1, MEST, MESTIT1, ENSG00000274500, MIR335, LINC-PINT, PODXL, LOC101928782,
ENSG00000223436, RPS15AP23, ENSG00000235967, AC008154.2, BPGM, CALD1, RNU6-223P, TRPC6P8, ENSG00000234352, LOC124900235, ENSG00000279483, CREB3L2-AS1, TRIM24, ATP6V0A4, KIAA1549, ENSG00000271404, TBXAS1, ENSG00000242703, MTCO1P55, MTND2P5, MTND1P3, TMEM139, OR2R1P, CTAGE15, TCAF1,
OR2A25, NOBOX, MIR548F4, RN7SL72P, C7orf33, RNY4, REPIN1, ZNF775, ENSG00000289470, AOC1, ENSG00000289052, FASTK, AC099552.5, RBM33, LOC389602, KBTBD11-OT1, ENSG00000288580, ENSG00000285861, AC027251.1, LOC124900260, ENSG00000273876, DEFB109B, FAM66B, ENSG00000253981, LINC02949,
LOC105379224, AC087269.3, ENSG00000248538, ENSG00000255052, DEFB109D, ENSG00000242296, MIR3926-1, MIR3926-2, LOC100422204, AC019270.1, SGCZ, AC018437.3, MTUS1, RPL10AP11, AC068880.3, CSGALNACT1-AS1, SLC18A1, AC018541.1, POLR3D, PPP3CC, RHOBTB2, TNFRSF10B, TNFRSF10B-AS1, AC091185.1, PPP2R2A,
BNIP3L, PBK, LOC100130612, ZNF395, INTS9, AC108449.1, HMGB1P23, DUSP4, ENSG00000285601, RPL17P33, LINC00589, SARAF, AC044849.1, RNU5A-3P, WRN, PURG, NRG1, RNU6-663P, MTND1P6, AF279873.3, MTCYBP19, MTND5P41, MTND6P19, LINC01605, AC137579.2,
EIF4EBP1, AC067817.2, SNORD38D, SIRLNT, GOLGA7, RNU6-665P, ENSG00000253654, ENSG00000288818, ATP6V1H, ENSG00000244159, ENSG00000253114, XKR4-AS1, RPS20, SNORD54, ENSG00000253603, CHCHD7, AC107952.2, RPL37P6, AC104051.1, LINC01602, AC027698.1, LINC03133, SDCBP, LOC124900267, SLC2A13P1,
AC068389.3, AC068389.1, AC068389.2, AC022182.1, ENSG00000254119, AC018861.2, AC011978.2, ENSG00000253894, AC018953.2, LINC01414, LINC00251, LINC01299, AC100814.1, ENSG00000253623, RNA5SP268, NACAP10, C8orf34, RNU7-102P, SULF1, LACTB2, XKR9, ENSG00000285579, AC022893.1, RDH10-AS1, AC027018.1,
ENSG00000253273, ENSG00000244295, ENSG00000254080, AC011632.1, AC100782.1, AC062004.1, ENSG00000253919, AC016240.1, AC009686.1, ZBTB10, ENSG00000260317, ENSG00000253677, FABP4, SLC10A5, E2F5, CA1, CA2, ENSG00000253549, AC100801.1, WWP1, ENSG00000253553, RNA5SP272, AC090578.2, ENSG00000248231, PARAIL,
RNU6-925P, AC087439.2, OTUD6B, OTUD6B-AS1, LRRC69, RUNX1T1, LOC102724710, FLJ46284, AC117834.1, TRIQK, LINC02906, AC010834.1, ENSG00000261437, NDUFAF6, RNU6-1209P, PLEKHF2, AP003465.2, MTERF3, LAPTM4B, SNORA72, ENSG00000245970, NIPAL2, ENSG00000237704, LOC100420057, SNORD77B,
PABPC1, AC027373.1, ENSG00000253395, AP001330.5, RNU7-67P, LINC02845, RNU6-1224P, MTND1P5, MTCO1P4, MTCO2P4, ENSG00000250929, RIMS2, AC103853.2, EIF3E, AC021237.1, AC073023.1, AC022360.2, CARS1P2, ENSG00000225885, LOC124900266, TAF2, AP005717.2, ENSG00000244642, HAS2-AS1, AC108136.1,
RNU6-628P, ZHX1-C8orf76, MIR548AA1, MIR548D1, ANXA13, TYW2, AC090198.1, LINC00964, ENSG00000255313, AC100858.4, ZNF572, NSMCE2, RN7SL329P, ENSG00000250563, ENSG00000253841, PCAT2, ENSG00000254275, ENSG00000229140, ENSG00000243402, LOC124900265, LOC124900269, AF228727.1, TMEM71, LOC101927798, ENSG00000278898,
MIR30B, LOC101927845, KHDRBS3, AC040914.1, AC103955.1, ENSG00000280326, PTK2, DENND3-AS1, AL161725.2, VLDLR, VLDLR-AS1, AL354977.2, AL137071.1, GLIS3-AS1, RNU6-694P, AK3, MTND6P5, MTND1P11, MTCO1P11, MTATP6P11, MTCO3P11, MTND4P14, MTND5P14, AL136980.1, BRD10,
MIR4665, RANBP6, IL33, ENSG00000233846, GLDC, AL354707.1, AL161443.1, LOC105375971, AL583805.2, ENSG00000212829, RNU2-47P, RN7SL849P, LURAP1L, LURAP1L-AS1, ENSG00000214121, ENSG00000223672, AL512643.1, RNU6-14P, BNC2-AS1, ADAMTSL1, RN7SKP258, RNU6-264P, DENND4C, AL161909.2, AL158206.1,
MIR4473, RPL7AP48, IFNNP, ENSG00000275980, IFNA20P, IFNE, MIR31, H3P30, ENSG00000279670, AL157937.1, AL357614.1, LINC01241, LINC03106, AL356133.2, RN7SL100P, EQTN, KCTD10P1, LINGO2, MIR876, MIR873, ENSG00000229834, ENSG00000233278, MTATP6P30, MTCO3P30, RIGI,
AL157884.2, SPINK4, NFX1, NOL6, UBE2R2, UBAP2, RN7SKP24, DNAJB5, DNAJB5-DT, CCDC107, RMRP, ZBTB5, ENSG00000271454, ENSG00000286793, LOC347097, PABIR1, ENTREP1, CEMIP2, LOC101927234, ALDH1A1, AL451127.2, LOC101927358, ENSG00000278040, GNA14-AS1, MTND2P9,
MTCO1P51, TLE1-DT, RNA5SP287, AL499602.1, FRMD3-AS1, FRMD3, AL354733.2, MIR7-1, ENSG00000235298, AL157882.1, ISCA1, ENSG00000238110, SPIN1, LOC124902204, SECISBP2, ENSG00000289123, AUH, NFIL3, MTND4P15, MTND4LP7, ENSG00000225551, BICD2, ENSG00000158169, PTCH1, AL354861.3,
ERCC6L2-AS1, ENSG00000289356, CORO2A, PLPPR1, BAAT, ZNF189, MRPL50, MTND3P4, ENSG00000230418, RNA5SP291, SMC2, ENSG00000242111, OR13C1P, AL451140.1, RNU6-1064P, DNAJC25, DNAJC25-GNG10, SHOC1, RNU6-1013P, RN7SL57P, HSPE1P28, ENSG00000230185, SLC31A2, ENSG00000271214, ATP6V1G1,
TNFSF15, DELEC1, AL354754.1, ENSG00000235201, CDK5RAP2, CNTRL, RBM18, MRRF, PDCL, MIR7150, LHX2-AS1, MIR181A2HG, ENSG00000232630, RABEPK, RNU6-1020P, LRSAM1, PTGES2, PTGES2-DT, GLE1, SET, ENSG00000234705, LRRC8A, KYAT1, NUP188, DOLK,
EXOSC2, ABL1, AL445645.1, TSC1, MIR4673, MAN1B1, MAN1B1-DT, LOC124900497, STS, PNPLA4, ENSG00000231619, ENSG00000231211, TLR7, AC079171.1, BMX, AP1S2, GRPR, SH3KBP1, EIF1AX-AS1, EIF1AX, SUPT20HL2, SUPT20HL1, PCYT1B-AS1, TAB3, DMD,
ENSG00000236285, MIR3915, ENSG00000236828, SYTL5, OTC, ENSG00000289068, ENSG00000289570, RN7SL15P, RNU6-202P, DUSP21, PQBP1, TIMM17B, OTUD5, ENSG00000288908, PHF8, APEX2, MTCO1P52, ENSG00000231947, MTND1P30, ENSG00000227486, FAAH2, LINC01278, ENSG00000231809, MIR223, LOC124905293,
ENSG00000235382, GJB1, ENSG00000233162, ENSG00000215105, ATRX, TENT5D, CHMP1B2P, DACH2, ENSG00000230706, LOC124900505, ENSG00000224065, ENSG00000234322, RPL7P55, RNU6-332P, RN7SL379P, AL022151.1, DIAPH2-AS1, ENSG00000281566, CSTF2, NOX1, XKRX, TRMT2B, MTND6P13, MTND2P2, MTND1P32,
MTATP6P19, MTCO2P19, ENSG00000224471, ENSG00000226056, MTND6P32, MTCYBP32, LL0XNC01-250H12.3, Z69733.1, CNEP1R1P1, NRK, RNF128, MIR652, ENSG00000251954, SERTM2, RTL4, ENSG00000271464, LOC107985651, ENSG00000224664, HSPA8P7, ENSG00000213498, ENSG00000287776, CHCHD2P1, SH2D1A, ENSG00000274631, OR13K1P,
AGKP2, MBNL3, HS6ST2-AS1, RPSAP63, ENSG00000284994, FHL1, ADGRG4, RBMX, FGF13, ENSG00000173954, EEDP1, ENSG00000230668, ENSG00000275508, MTND1P33, MTND2P39, MIR891B, KC877982.1, MIR105-2, MIR767, ENSG00000224978
